# ANHX (anomalous homeobox)

Organism: Homo sapiens
Source: ChEA3 tissue library, muscle
Content: genes co-expressed with the factor in samples of this tissue

Co-expressed genes (300):
AC079355.1 GAB4 DUX4L25 GOLGA6L6 PPP1R26P5 PPP1R26P2 RP11-12A20.6 OR4N1P PPP1R26P3 OR8K3 KIF18BP1 LPA BRDT CT476828.21 CT476828.5 WASF5P TSPY3 RP4-614C10.4 C13orf42 OR4A4P CDH18 AC092933.4 TSPY10 TSPY4 RP11-321E2.8
OR5L2 OR9G2P OR11H12 AC009091.1 MIPEPP2 CT476828.20 DUX4L19 KIR2DL4 ZAN E2F6P2 ADAD1 DYDC1 RBPJP7 OR4C45 FAM90A24 OR2T5 PABPC1P13 CDHR4 AC009965.1 RP11-285M22.2 SPZ1 AC009299.4 KIF2B DUX4L18 VN1R4
IFNA6 IDO2 VN1R33P OR8B12 POU5F1P2 PAXBP1P1 DAZ1 CSTL1 DUX4L17 CHRNA4 ARHGAP42P4 SPATA31E2P GOLGA8F FAM197Y3 DUX4L33 C2orf78 AC106901.1 SLC12A3 RBMY1E CFAP65 RP11-216M21.9 GNRHR2 OR5D17P TCP10L3 GSTA5
HERC2P5 SEMG2 ELL2P4 WFDC8 OR2T2 NLRP13 TRIM60P5Y PABPC1P6 RP11-624J6.2 HERC2P8 GUCY2GP SPATA31A1 USP17L11 PNLIPRP1 FAM197Y4 ACTL11P NOS2P3 OR10C1 IFNA16 MYT1L AIFM1P1 REXO1L2P OR52A1 AC008132.13 MZB1
ACBD7 IZUMO2 UPP2 SLC22A8 ZNF396 HYDIN RP11-654F3.1 ST18 OR6C4 POTEB3 SLC22A24 IL10 FAM153CP REXO1L1P ADAM29 VN2R3P ZNF726 SCGB3A2 TLK1P1 GOLGA6L22 CCR6 AGGF1P9 RP1-172B20.6 PIWIL1 SPATA31D2P
IL17A MTCO1P25 GOLGA8CP RP11-287F9.1 UMODL1 RP11-10O17.1 UMOD CYP4F8 SPATA31D3 MROH2B PYHIN1 LPO CXADRP2 SLC22A10 POU6F2 LAMB4 CTAGE13P GP2 USP17L6P RP11-467N20.11 CA5A PRSS40A CTD-2132H18.3 OR2H1 OR8L1P
C4orf36 TBC1D28 RILPL2 KLHL1 SLC7A9 OR6K5P OR8H1 FGL1 RP11-14J7.7 TSLIG3C CNGA2 ABHD12B GYG2P1 SYTL1 LYPD5 RP11-570J4.2 RP11-331G2.6 ZNF736P3Y AL354828.1 RP11-56P9.10 OR12D2 HNF4GP1 SLC19A4P SMR3B CTD-2547L16.3
ZNF971P CH17-13I23.1 CHIAP2 SFI1 TUBB8P10 KCTD19 TCP11X2 USP17L9P AC110926.4 SPN TMEM239 SPATA31D1 RP11-391J13.1 ZNF788P CH507-154B10.3 RP11-507A3.1 HRG RP11-809N15.3 MAPK6P2 RP11-169L17.3 CRISP1 CDC27P3 U66059.29 GRAMD2A WDR64
PNPLA1 RASEF AC011233.2 BCRP2 HHLA1 RP11-353J17.3 FCRL2 SFTPB CA6 INGX PON3 AC130464.1 MOBP OR7D2 RP11-192H23.4 C15orf40 SAGE1 RP11-25D10.2 GLIPR1L2 TP53AIP1 C4orf50 RP11-107P7.6 ANGPT4 AF254982.2 RP11-211N8.6
RTL4 GRIN2B FMO8P CNTN2 DCC OR6C66P CUBNP1 OR51F3P OR8J2 CTB-134H23.3 RP11-460G11.2 CREG2 MTCO3P39 ZFRP1 KIAA2012 SH2D4B CFAP54 CALB1 DCAF8L2 GABRG3 GJA10 OR2J1 SLC44A3-AS1 RP11-526D8.7 DUX4L16
AC005281.1 CFAP97D1 AK7 ADAMTSL3 FAM90A12 TRPM1 FMO10P DUX4L26 TMEM212 GRID2 RP11-347J14.4 POTED PRDM7 PARP15 PSG7 AC125634.1 PIK3C2G SLC26A8 FBXW10 POU2AF1 GPRC6A SYNE4 GPR12 NOL8P1 SUN5
OR6D1P GFI1B TRIM67 AGGF1P6 ROCK1P1 AC010141.4 HCFC2P1 FTO SLC37A2 FRMPD2 NEUROD4 FAM221A ZNF716 TCTN1 RP11-308D16.2 CPHL1P HES2 RP11-566K19.12 SSX6P RP11-153I24.5 SCN10A CHST6 RP11-497J7.4 CCL5 TBC1D8B
